Organism: Homo sapiens
Source: Human Phenotype Ontology gene annotations

Genes with this phenotype in their diseases (2):
- FLNA (filamin A): otopalatodigital syndrome type 1 (OMIM:311300)
- FLNB (filamin B): Larsen syndrome (OMIM:150250)

Phenotype: Bipartite calcaneus
A two-part calcaneus, a finding that probably results from delayed coalescence of two primary calcaneal centers of ossification.
Identifier: HP:0008127
Synonyms: Delayed coalescence of bipartite calcanei; Delayed coalescence of calcaneal ossification centers; Delayed coalescence of calcaneal ossification centres; Delayed fusion of bipartite calcanei; Double calcaneal ossification center; Double calcaneal ossification centre
Parent terms: is a Abnormality of the calcaneus
